Organism: Homo sapiens
Source: Harmonizome dataset GO Biological Process Annotations 2025
Set type: biological process
Association: gene-biological process associations from curated gene annotations
Measurement: association by literature curation

Genes (162):
RBIS, WDR12, NGDN, RPS12, EXOSC7, EIF5, NOC2L, EXOSC4, PIH1D1, FBL, EIF5B, DDX54, NOL8, PNO1, NVL, MRM2, MALSU1, LYAR, VCX, TBL3, DDX27, LTV1, MRTO4, RPL5, WDR18,
WDR3, NOP2, MRM1, HEATR1, DDX49, RPL26L1, EXOSC5, MYG1, RPS6, AK8, SNU13, DDX10, DIS3, RCL1, PAK1IP1, GLUL, BOP1, SURF6, RPS11, TMA16, DHX37, NAT10, NOP16, RPS19BP1, IMP4,
LTO1, RPL11, RPL7, UTP20, PELP1, AIRIM, RPS27, ZNF622, RRP36, AATF, PIH1D2, NOL6, PES1, GTPBP4, RPS28, FSAF1, WDR55, EXOSC9, RSL24D1, UTP6, FCF1, RPS27A, RPS14, NOB1, RPL14,
NLRP2B, RPS9, NOP53, RPS7, RPL27, RPS25, MRM3, DKC1, NOC4L, GRWD1, EIF1AX, URB2, SBDS, UTP15, PIN4, RPS24, DIMT1, RPS13, EBNA1BP2, RRP9, RPS3A, XPO1, LAS1L, ABCF1, UTP11,
RIOK1, EMG1, RRP7A, RPL26, NPM1, MTREX, CUL4A, NAF1, HEATR3, NIP7, AFG2B, DHX29, PWP2, EXOSC10, NOP14, KRR1, UTP18, RPS15, MPHOSPH10, NOLC1, DNTTIP2, GTF3A, WDR74, UTP3, EXOSC3,
NOP56, WDR43, METTL5, METTL17, BYSL, RPL35A, ESF1, EIF2A, RRS1, RIOK2, RPF2, AFG2A, NOM1, RPS23, RPS17, CUL4B, CINP, UTP4, EXOSC2, WDR46, NOL7, WDR75, DCAF13, RPS4X, NOP58,
XRN2, RPS5, RPS16, RPS15A, DDX47, RPS8, RPS19, WDR36, SPPL2A, ZNF658, SDAD1, BMS1

Gene set: ribosome biogenesis
A cellular process that results in the biosynthesis of constituent macromolecules, assembly, and arrangement of constituent parts of ribosome subunits; includes transport to the sites of protein synthesis. (Gene Ontology, GO_0042254)
Link: http://amigo.geneontology.org/amigo/term/GO:0042254
